GO term: nitrogen utilization
Species: Escherichia coli K-12
Database: Gene Ontology annotations
Description: A series of processes that forms an integrated mechanism by which a cell or an organism detects the depletion of primary nitrogen source, usually ammonia, and then activates genes to scavenge the last traces of the primary nitrogen source and to transport and metabolize alternative nitrogen sources. The utilization process begins when the cell or organism detects nitrogen levels, includes the activation of genes whose products detect, transport or metabolize nitrogen-containing substances, and ends when nitrogen is incorporated into the cell or organism's metabolism.
Identifier: GO:0019740
Parent terms: is a response to nutrient levels; is a intracellular nitrogen homeostasis
Child terms with annotated genes: ammonia assimilation cycle (3)
Aspect: biological process
Evidence codes: IBA biological aspect of ancestor; IDA direct assay; IEA electronic annotation; IMP mutant phenotype

Genes annotated directly (8):
- aspA (aspartate ammonia-lyase): involved in, IMP PMID:33012071; IMP PMID:33754467
- glnA (glutamine synthetase): acts upstream of or within, IDA PMID:6102984 | involved in, IBA; IEA
- rutA (pyrimidine monooxygenase RutA): acts upstream of or within, IMP PMID:16540542 | involved in, IDA PMID:16540542; IEA
- rutB (ureidoacrylate amidohydrolase): acts upstream of or within, IMP PMID:16540542 | involved in, IDA PMID:16540542; IEA
- rutC (3-aminoacrylate deaminase): acts upstream of or within, IMP PMID:16540542 | involved in, IMP PMID:16540542; IEA
- rutD (putative aminoacrylate hydrolase RutD): acts upstream of or within, IMP PMID:16540542 | involved in, IMP PMID:16540542; IEA
- rutE (putative malonic semialdehyde reductase): acts upstream of or within, IMP PMID:16540542 | involved in, IDA PMID:16540542; IEA
- rutF (FMN reductase RutF): acts upstream of or within, IMP PMID:16540542 | involved in, IDA PMID:16540542; IEA

Further genes annotated to more specific terms (2):
gltB gltD
